Organism: Homo sapiens
Source: Harmonizome dataset GO Biological Process Annotations
Set type: biological process
Association: gene-biological process associations from curated gene annotations
Measurement: association by literature curation

Genes (27):
- DPP10 (dipeptidyl peptidase like 10)
- ITGA3 (integrin subunit alpha 3)
- PDPK1 (3-phosphoinositide dependent protein kinase 1)
- RHOG (ras homolog family member G)
- CNST (consortin, connexin sorting protein)
- CLIP3 (CAP-Gly domain containing linker protein 3)
- RANGRF (RAN guanine nucleotide release factor)
- ARF6 (ARF GTPase 6)
- KIF5B (kinesin family member 5B)
- WNK3 (WNK lysine deficient protein kinase 3)
- RAMP3 (receptor activity modifying protein 3)
- ARHGEF16 (Rho guanine nucleotide exchange factor 16)
- ACSL3 (acyl-CoA synthetase long chain family member 3)
- RER1 (retention in endoplasmic reticulum sorting receptor 1)
- EPHA2 (EPH receptor A2)
- NKD2 (NKD inhibitor of Wnt signaling pathway 2)
- TREM2 (triggering receptor expressed on myeloid cells 2)
- STX4 (syntaxin 4)
- PIK3R1 (phosphoinositide-3-kinase regulatory subunit 1)
- PRKCI (protein kinase C iota)
- ITGB1 (integrin subunit beta 1)
- AKT1 (AKT serine/threonine kinase 1)
- SORBS1 (sorbin and SH3 domain containing 1)
- GPER1 (G protein-coupled estrogen receptor 1)
- CIB1 (calcium and integrin binding 1)
- DLG1 (discs large MAGUK scaffold protein 1)
- STX3 (syntaxin 3)

Gene list: positive regulation of protein localization to plasma membrane
Any process that activates or increases the frequency, rate or extent of protein localization to plasma membrane. (Gene Ontology, GO_1903078)
Link: http://amigo.geneontology.org/amigo/term/GO:1903078
